# negative regulation of Rho protein signal transduction

Organism: Xenopus laevis
Source: Gene Ontology annotations
Aspect: biological process
Evidence codes: ISS sequence or structural similarity

Any process that stops, prevents, or reduces the frequency, rate or extent of Rho protein signal transduction.

Genes annotated directly: acts upstream of or within, ISS (4):
cul3.L, cul3.S, flcn.S, tnfaip1.L

Identifier: GO:0035024
Synonyms: down regulation of Rho protein signal transduction; down-regulation of Rho protein signal transduction; downregulation of Rho protein signal transduction
Parent terms: is a regulation of Rho protein signal transduction; is a negative regulation of small GTPase mediated signal transduction
Regulates: negatively regulates Rho protein signal transduction
